Organism: Rattus norvegicus
Source: miRDB v6.0
Method: targets predicted by MirTarget, scored from 50 to 100; a score above 80 is most likely real

Predicted targets, score 80 to 90 (32):
Aff4, Akr1d1, Alas1, Alkal2, C5h8orf34, Calhm2, Ddb2, Eif4a1, Gabra2, Hmgb1-ps33, Hsp90ab1, Mark1, Mat2b, Myf5, Nedd4l, Nmd3, Nr3c1, Ogt, Pdha1, Plppr4, Ppm1k, Prkca, Rbbp7, Rbm17, Rtn4,
Spast, Spock3, Stap2, Tmem185a, Tnfaip6, Tsc22d2, Wasl

Predicted targets, score 90 to 100 (17):
- Adgrf5 (adhesion G protein-coupled receptor F5)
- Camta1 (calmodulin binding transcription activator 1)
- Cul1 (cullin 1)
- Cyp26a1 (cytochrome P450, family 26, subfamily a, polypeptide 1)
- Dnaja2 (DnaJ heat shock protein family (Hsp40) member A2)
- Lats1 (large tumor suppressor kinase 1)
- Mab21l2 (mab-21 like 2)
- Marchf6 (membrane associated ring-CH-type finger 6)
- Med14 (mediator complex subunit 14)
- Pacsin2 (protein kinase C and casein kinase substrate in neurons 2)
- Prom1 (prominin 1)
- Selenok (selenoprotein K)
- Snai1 (snail family transcriptional repressor 1)
- Ssb (small RNA binding exonuclease protection factor La)
- Thap12 (THAP domain containing 12)
- Zbtb2 (zinc finger and BTB domain containing 2)
- Zfpm2 (zinc finger protein, multitype 2)

Transcript models since retired from RefSeq, score 80 or more (1):
- NM_001106467

microRNA: rno-miR-3596a
